microRNA set: cofactor binding
Species: Homo sapiens
Database: miEAA, miRPathDB GO Molecular function mature

microRNAs (2):
hsa-miR-125b-5p hsa-miR-662
